Organism: Homo sapiens
Source: DisGeNET, all sources
Class: Finding

Score 0.1 to 0.3 (112):
AHCY ARF1 ASNS CLCN4 CYB5A DHFR CYB5R3 ERCC6 FOXG1 GCDH GLS GNAO1 GNB1 HNRNPU IREB2 KCNA1 KIF5A MAN2B1 MDH2 ALDH6A1 NEUROD2 PIGA PMM2 PPP2CA PPP2R1A
PPP3CA PRPS1 PURA SCN2A SLC2A1 SLC6A8 SLC25A1 CDKL5 STXBP1 TAF2 TBCE TGFB1 SLC35A2 YY1 TRRAP CASK AP3D1 PIGQ RAB11B COPB2 PLAA FRMPD4 ARNT2 WARS2 COG5
MTHFS STAMBP CLP1 PNKP RNF13 DHX30 MAPK8IP3 RHOBTB2 EXOSC2 PIGN TXN2 PHGDH FBXL4 RPS6KC1 AHDC1 PSAT1 GEMIN4 GMNN SEPSECS IER3IP1 PIGP HIKESHI LIPT1 TRAPPC2L PRMT7
RMND1 FOXRED1 PIGV NGLY1 VPS11 KMT2E ZC4H2 MRPS22 MCOLN1 GATAD2B TBC1D24 KIDINS220 TRMT5 KCNT1 WDR19 PRUNE1 ZNF335 SLC25A22 ALG13 UBA5 TRIM8 ISCA1 RNASEH2C GFM1 PNPT1
COG7 ADAMTSL1 NACC1 ADAT3 GLYCTK SIK1 ARX FLCN PHACTR1 SLC13A5 LIPT2 ALG11

Disease: Delayed myelination
UMLS: C1277241
